GO term: nucleotide transport
Species: Drosophila melanogaster
Database: Gene Ontology annotations
Description: The directed movement of a nucleotide, any compound consisting of a nucleoside that is esterified with (ortho)phosphate, into, out of or within a cell.
Identifier: GO:0006862
Parent terms: is a organophosphate ester transport; is a nucleobase-containing compound transport
Child terms with annotated genes: pyrimidine nucleotide transport (1); purine nucleotide transport (10); FAD transport (2); deoxynucleotide transport (1); cyclic nucleotide transport (1); nucleotide transmembrane transport (10)
Aspect: biological process
Evidence codes: IEA electronic annotation

Genes annotated directly (2):
- CG8026 (uncharacterized protein): involved in, IEA
- Rim2 (Replication in mitochondria 2): involved in, IEA

Further genes annotated to more specific terms (10):
- Ant2 (Adenine nucleotide translocase 2)
- CG7943 (uncharacterized protein)
- CNT2 (Concentrative nucleoside transporter 2)
- MFS18 (Major Facilitator Superfamily Transporter 18)
- Papst2 (PAPS transporter 2)
- PMP34 (Peroxisomal Membrane Protein 34)
- SCaMC (Short Calcium-binding Mitochondrial Carrier)
- sesB (stress-sensitive B)
- sll (slalom)
- w (white)
